# Cranial Nerve Palsies

Organism: Homo sapiens
Source: Harmonizome dataset DisGeNET Gene-Disease Associations
Set type: disease
Association: gene-disease associations curated from genetic association studies
Measurement: genetic association by data aggregation from genome-wide association and other genetic association studies

Genes (80):
RAD51, IL23R, IDH2, RAD51C, PMP22, IL12A, RFWD3, DNASE1L3, HLA-DPB1, FANCC, HLA-DPA1, ESCO2, HLA-B, EXT2, DACT1, BRCA2, KCNAB2, TLR4, SDHC, PTEN, FANCB, DKK1, PTPN22, EXT1, FANCL,
BRIP1, GABRD, TNFRSF11A, CSF2, OSTM1, CLCN7, STAT4, FANCI, HMBS, NOTCH3, LYST, PALB2, SKI, MAD2L2, MEFV, FANCD2, GYPA, SOST, NRAS, UBE2T, SALL1, SDHD, IDH1, PTPN11, TCIRG1,
FANCA, FANCF, SDHB, LMNA, CTLA4, FANCM, TNFRSF1A, KLRC4, FAS, NLRP3, ERCC4, ERAP1, MYD88, IL10, PRTN3, BRCA1, FANCG, SNX10, XRCC2, SDHAF2, LAMC2, UBAC2, TNFSF11, PRDM16, RERE,
FANCE, C4A, SLX4, CCR1, SMARCB1

Link: https://www.disgenet.org/browser/0/1/0/C0151311
